Set: rrp1b
Species: Homo sapiens
Database: Harmonizome dataset GeneRIF Biological Term Annotations
Description: ribosomal RNA processing 1B.  (NCBI Entrez Gene Database, 23076)
Set type: biological term
Association: gene-biological term associations from literature-supported statements describing functions of genes
Measurement: association by literature curation

Genes (7):
PCNT, SIPA1, RRP1B, E2F1, ADRB2, BRD4, KIF21A
